PMC9749186-13048 2022 1060 MOESM3 ESM.xlsx-angiogenesis-related Down-Gene Id
Homo sapiens, Enrichr library Rummagene signatures

Study: PMC9749186
Set type: gene sets mined from supplementary tables of open-access papers
Resource: https://rummagene.com/

Labelled down (12):
- TGFA (transforming growth factor alpha)
- CEMIP2 (cell migration inducing hyaluronidase 2)
- FAP (fibroblast activation protein alpha)
- AHR (aryl hydrocarbon receptor)
- EPAS1 (endothelial PAS domain protein 1)
- SPRY2 (sprouty RTK signaling antagonist 2)
- CDH5 (cadherin 5)
- THBS1 (thrombospondin 1)
- ANGPTL2 (angiopoietin like 2)
- CCL5 (C-C motif chemokine ligand 5)
- TIPARP (TCDD inducible poly(ADP-ribose) polymerase)
- EPGN (epithelial mitogen)
